Organism: Homo sapiens
Source: Harmonizome dataset GO Cellular Component Annotations 2025
Set type: cellular component
Association: gene-cellular component associations from curated gene annotations
Measurement: association by literature curation

Genes (10):
PTK2B, NSMF, CPEB3, METAP2, MYO1D, NEURL1, GSK3A, SLC1A1, CLU, MAP1B

Gene set: apical dendrite
A dendrite that emerges near the apical pole of a neuron. In bipolar neurons, apical dendrites are located on the opposite side of the soma from the axon. (Gene Ontology, GO_0097440)
Link: http://amigo.geneontology.org/amigo/term/GO:0097440
